microRNA set: Premature Ovarian Failure
Species: Homo sapiens
Database: miEAA, HMDD precursor

microRNAs (4):
hsa-mir-29a, hsa-mir-22, hsa-mir-144, hsa-mir-15a
